ARECAIDINE PROPARGYL ESTER
Homo sapiens, DGIdb

Targets (4):
- CHRM1 (cholinergic receptor muscarinic 1): agonist; GuideToPharmacology
- CHRM2 (cholinergic receptor muscarinic 2): agonist; GuideToPharmacology
- CHRM3 (cholinergic receptor muscarinic 3): agonist; GuideToPharmacology
- CHRM4 (cholinergic receptor muscarinic 4): agonist; GuideToPharmacology
